Organism: Homo sapiens
Source: Enrichr library Rummagene signatures
Set type: gene sets mined from supplementary tables of open-access papers
Resource: https://rummagene.com/

Labelled down (76):
MCTP2, ZNF99, SPATA7, SLC8A1, RHOBTB3, ITGA7, FAM120B, MYOF, SETBP1, SAMD4A, NSD1, TERF2, MYOCD, AMY2A, CEP85L, ABTB1, AMY1B, TNIK, MIGA1, WDR37, EPB41L2, ARHGAP10, VPS35L, TRIM33, BNC2,
KLHL24, AMY2B, TRIP12, ANKAR, ZNF208, MAP4K3, IGF2R, FAT3, SORBS1, ASH1L, DCUN1D4, WDR41, SDHA, BRD10, CBFA2T2, ZNF729, AMY1C, RBPMS, PRUNE2, UXS1, UBAP2, ESYT2, FAM114A2, BACH1, RAB23,
MYH11, ARHGEF12, ZBTB20, TIMMDC1, MINDY3, ZNF91, ZNF107, SOBP, CSGALNACT2, EXOC6B, CNN1, POLI, SSBP2, TBC1D9B, SLC43A1, AMY1A, PTP4A2, SVIL, AKAP12, NIPBL, KCNN2, VAPB, HACD1, HAGH, PTK2,
ACTR10

Gene list: PMC7202505-aging-12-103047-s002..xlsx-down Ca Vs Con-Unnamed 2
Study: PMC7202505
